YKT6
Homo sapiens, miEAA, NPInter mature

microRNAs (30):
hsa-miR-374c-5p, hsa-miR-23b-3p, hsa-miR-330-3p, hsa-miR-874-3p, hsa-miR-760, hsa-miR-296-3p, hsa-miR-130a-3p, hsa-miR-382-5p, hsa-miR-582-3p, hsa-miR-708-3p, hsa-miR-219a-5p, hsa-miR-96-5p, hsa-miR-449b-3p, hsa-miR-34a-3p, hsa-miR-3129-5p, hsa-miR-30d-3p, hsa-miR-199a-5p, hsa-miR-199b-5p, hsa-miR-338-3p, hsa-miR-19b-1-5p, hsa-miR-103a-2-5p, hsa-miR-23a-3p, hsa-miR-34c-5p, hsa-miR-543, hsa-miR-449a,
hsa-miR-4782-5p, hsa-miR-493-5p, hsa-miR-23c, hsa-miR-425-5p, hsa-miR-489-3p
